Disease: Craniosynostosis, Anal Anomalies, and Porokeratosis
Species: Rattus norvegicus
Database: Rat Genome Database disease ontology annotations
Identifier: DOID:9005626
Synonyms: CAP syndrome; CDAGS syndrome
Parent terms: is a craniosynostosis; is a porokeratosis; is a Digestive System Abnormalities
Evidence codes: ISO sequence orthology

Genes annotated directly (1):
- Rnu12 (RNA, U12 small nuclear): ISO from CTD; ISO from OMIM; ISO from ClinVar PMID:25741868
